microRNA set: Mesoderm
Species: Homo sapiens
Database: miEAA, miRWalk Organs mature

microRNAs (1):
- hsa-miR-155-5p
